GO term: positive regulation of bleb assembly
Species: Sus scrofa
Database: Gene Ontology annotations
Description: Any process that activates or increases the frequency, rate or extent of bleb assembly.
Identifier: GO:1904172
Synonyms: positive regulation of cell blebbing; up regulation of bleb assembly; up regulation of cell blebbing; up-regulation of bleb assembly; up-regulation of cell blebbing; upregulation of bleb assembly
Parent terms: is a positive regulation of plasma membrane bounded cell projection assembly; is a regulation of bleb assembly
Regulates: positively regulates bleb assembly
Aspect: biological process
Evidence codes: IEA electronic annotation

Genes annotated directly (1):
- P2RX7 (purinergic receptor P2X 7): involved in, IEA
